Organism: Homo sapiens
Source: Harmonizome dataset HPO Gene-Disease Associations
Set type: phenotype
Association: gene-phenotype associations by mapping disease genes to disease phenotypes
Measurement: association by data aggregation

Genes (616):
AAAS, AAGAB, AASS, ABCA3, ABCB11, ABCB4, ABCB7, ABCC8, ABCD4, ABHD12, ACADS, ACADSB, ACOX1, ACP5, ACTA1, ACTG1, ADAR, ADAT3, ADCY5, ADGRV1, ADK, ADSL, AFG3L2, AGK, AIFM1,
AIRE, AKR1D1, AKT2, ALAS2, ALDH5A1, ALG11, ALG13, ALS2, AMACR, AMN, ANKH, ANO5, AP1S1, AP3B1, AP4B1, AP4E1, AP4M1, AP4S1, APOE, APTX, AQP2, AR, ARFGEF2, ARHGDIA, ARHGEF10,
ARHGEF9, ASAH1, ASL, ASPM, ASS1, ATL1, ATP1A3, ATP2B3, ATP5F1A, ATP6AP2, ATP7A, ATP8A2, ATP8B1, ATPAF2, ATXN1, AUH, AVPR2, B3GNT1, BCS1L, BEAN1, BIN1, BLNK, BRAF, BSCL2, BSND,
C12orf57, C9orf72, CA12, CA8, CARD11, CASP10, CAV3, CAVIN1, CBLIF, CC2D1A, CC2D2A, CCDC88C, CCT5, CD3D, CD3E, CD79B, CD8A, CDKL5, CDSN, CEP135, CFH, CFI, CHAT, CHKB, CHMP1A,
CHMP2B, CHRNA1, CHRNA4, CHRNB1, CHRND, CHRNE, CHST6, CIB2, CLCN1, CLCN7, CLCNKA, CLCNKB, CLDN16, CLN6, COCH, COG6, COL6A1, COL6A2, COL6A3, COL7A1, COLQ, COQ2, COQ6, CORO1A, COX10,
COX15, COX4I2, CP, CPAP, CPT2, CRYAB, CSF1R, CTC1, CTDP1, CTNS, CTSD, CTSF, CUBN, CXCR4, CYB5A, CYBA, CYBB, CYLD, CYP11B1, CYP11B2, CYP2R1, CYP7B1, DARS1, DCHS1, DCTN1,
DCX, DDC, DDHD1, DDOST, DIAPH1, DLAT, DMD, DNAAF19, DNAAF3, DNAAF4, DNAAF5, DNAJB6, DNAJC5, DNAL1, DNM2, DOCK8, DOK7, DPAGT1, DPM1, DPM2, DRD2, DYNC1H1, DYSF, EARS2, EBP,
EEF2, EGR2, EIF2AK3, EIF2B1, EIF2B2, EIF2B3, EIF2B4, EIF2B5, ELANE, ELOVL4, ELP1, EMD, ENO3, EP300, EPG5, ERCC1, ERCC4, ERCC6, ERCC8, EXOSC3, EXT1, EXT2, F13A1, F13B, F2,
F5, FAT4, FBXO7, FECH, FERMT3, FGD4, FGF23, FHL1, FKRP, FKTN, FLNA, FLNC, FLT4, FLVCR1, FMR1, FOXRED1, FRMD7, FXN, FZD4, GAD1, GALNS, GALNT3, GAN, GARS1, GATA1,
GATM, GBA1, GBE1, GCH1, GCK, GDAP1, GFAP, GFI1B, GFM1, GFPT1, GIPC3, GJB2, GJB3, GJB4, GJC2, GLA, GLB1, GLRA1, GLRX5, GMPPB, GNAS, GNE, GP6, GPD1, GRM1,
GSC, GSN, GUCY2D, HAX1, HBG2, HCFC1, HCN4, HDAC4, HERC2, HEXA, HJV, HK1, HMGA1, HNF1A, HNF1B, HNF4A, HNRNPDL, HPGD, HSD17B10, HSD17B4, HSD3B7, HSPB1, HSPD1, HYCC1, HYDIN,
IBA57, IFT140, IGF1, IGF1R, IGHM, IGLL1, IKBKB, ILDR1, IMPDH1, IRF8, ISCU, ITGA2, ITGA6, ITGA7, ITGA8, ITGB4, ITK, ITPR1, JAG1, JAM3, KCNA1, KCNJ10, KCNQ2, KIF1B, KIF5C,
KITLG, KL, KLF1, KPTN, KRT14, KRT5, KRT81, KRT83, KRT86, L2HGDH, LAMA2, LAMA3, LAMB2, LAMB3, LAMC2, LARGE1, LDB3, LDHA, LITAF, LMBRD1, LMNA, LMNB1, LRP5, LRPPRC, MAGEL2,
MAPT, MATR3, MBTPS2, MCOLN1, MECP2, MED25, MEFV, MEGF10, MFN2, MFSD8, MLC1, MMAA, MMAB, MMACHC, MMADHC, MMP2, MN1, MPC1, MPDZ, MPV17, MPZ, MRPL44, MRPS16, MRPS22, MT-CO1,
MT-CO3, MT-CYB, MT-ND1, MT-ND2, MT-ND5, MT-ND6, MTO1, MTR, MTRR, MUC1, MUSK, MYH7, MYH9, MYO5A, MYO7A, MYOT, NAGA, NAGLU, NCF1, NCF2, NDE1, NDRG1, NDUFA10, NDUFA12, NDUFA2,
NDUFA9, NDUFAF2, NDUFAF6, NDUFS3, NDUFS4, NDUFS7, NDUFS8, NEB, NEFL, NEK8, NEUROG3, NEXMIF, NF2, NFKBIA, NGF, NKX2-1, NLGN4X, NLRP3, NOL3, NOTCH3, NPC1, NPC2, NPHS1, NPHS2, NR3C2,
NTRK1, OCRL, OFD1, OPHN1, OSMR, PABPN1, PANK2, PARK7, PAX2, PAX4, PC, PCDH15, PCDH19, PCK1, PDE11A, PDE4D, PDGFB, PDHA1, PDHX, PDP1, PEX12, PGAP2, PHKG2, PIGN, PIGO,
PIGT, PIK3R1, PINK1, PLA2G6, PLCE1, PLCG2, PLEC, PLEKHG5, PLG, PLP1, PMP22, PNKD, PNPLA2, PNPLA6, POLE, POLG, POLG2, POMGNT1, POMT1, POMT2, PPT1, PRKAR1A, PRKCD, PRKN, PRNP,
PRPS1, PRX, PSAP, PSAT1, PSEN1, PSEN2, PTEN, PTPRQ, PUF60, PYGM, QDPR, RAB27A, RAG1, RAG2, RANBP2, RAPSN, RARS2, RDX, RET, RETREG1, RMND1, RNASEH2A, RNASET2, RNF170, ROBO3,
RPGRIP1L, RPS19, RPSA, RYR1, SACS, SAR1B, SARS2, SBF2, SCN10A, SCN1A, SCN2A, SCN4A, SCN5A, SCN9A, SCNN1A, SCNN1B, SCNN1G, SCO2, SDHA, SDHAF1, SDHAF2, SDHB, SDHC, SDHD, SELENON,
SEPSECS, SERPINE1, SGCA, SGCB, SGCE, SH3BP2, SIL1, SLC10A2, SLC12A3, SLC16A2, SLC19A3, SLC20A2, SLC25A12, SLC25A19, SLC25A38, SLC25A4, SLC2A1, SLC2A10, SLC33A1, SLC34A2, SLC34A3, SLC35A1, SLC39A4, SLC46A1, SLC52A3,
SLC5A7, SLC6A3, SLC6A5, SLC6A8, SLC7A7, SLURP1, SMN1, SMPD1, SMPX, SNAP29, SNCA, SOST, SPART, SPG11, SPG21, SPG7, SPR, SPTAN1, SPTBN2, SRD5A3, STAMBP, STAT3, STIM1, STT3A, STT3B,
STXBP1, SUCLA2, SUCLG1, SURF1, SYNE1, SYNE2, TACSTD2, TAF1, TBC1D24, TBXT, TFG, TGFB1, TGM6, TH, TIMM8A, TK2, TMEM231, TMEM43, TMEM67, TMEM70, TMPRSS3, TNFRSF13C, TNNI3, TNNT1, TNPO3,
TPM3, TPP1, TRAC, TRAPPC9, TREX1, TRIOBP, TRPA1, TRPM6, TRPV4, TSC1, TSEN54, TSHR, TTBK2, TTI2, TTN, TTR, TUBA8, TUBB3, TWNK, TYR, UBQLN2, UMOD, UPB1, UROS, UVSSA,
VDR, VLDLR, VPS45, VRK1, VSX1, VTI1A, WASHC5, WDR62, WDR81, WNK1, WT1, XPC, ZBTB24, ZC4H2, ZNF335, ZNF592

Set: onset
The age group in which disease manifestations appear. (Human Phenotype Ontology, HP_0003674)
Link: http://compbio.charite.de/hpoweb/showterm?id=HP:0003674
